# rna polymerase ii transcription corepressor activity

Organism: Homo sapiens
Source: Harmonizome dataset GO Molecular Function Annotations
Set type: molecular function
Association: gene-molecular function associations from curated gene annotations
Measurement: association by literature curation

Interacting selectively and non-covalently with an RNA polymerase II repressing transcription factor and also with the RNA polymerase II basal transcription machinery in order to stop, prevent, or reduce the frequency, rate or extent of transcription. Cofactors generally do not bind DNA, but rather mediate protein-protein interactions between repressive transcription factors and the basal transcription machinery. (Gene Ontology, GO_0001106)

Genes (24):
- BEND6 (BEN domain containing 6)
- CITED2 (Cbp/p300 interacting transactivator with ED-rich tail 2)
- CTBP1 (C-terminal binding protein 1)
- ELANE (elastase, neutrophil expressed)
- HDAC1 (histone deacetylase 1)
- HDGF (heparin binding growth factor)
- HEYL (hes related family bHLH transcription factor with YRPW motif like)
- N4BP2L2 (NEDD4 binding protein 2 like 2)
- OLIG3 (oligodendrocyte transcription factor 3)
- PHF12 (PHD finger protein 12)
- RBBP8 (RB binding protein 8, endonuclease)
- SIN3A (SIN3 transcription regulator family member A)
- SIN3B (SIN3 transcription regulator family member B)
- SOX3 (SRY-box transcription factor 3)
- TBX15 (T-box transcription factor 15)
- TBX18 (T-box transcription factor 18)
- TCERG1 (transcription elongation regulator 1)
- TCP10L (t-complex 10 like)
- TFAP2A (transcription factor AP-2 alpha)
- TFAP2B (transcription factor AP-2 beta)
- TLE1 (TLE family member 1, transcriptional corepressor)
- URI1 (URI1 prefoldin like chaperone)
- UXT (ubiquitously expressed prefoldin like chaperone)
- ZMYND8 (zinc finger MYND-type containing 8)

Link: http://amigo.geneontology.org/amigo/term/GO:0001106
